negative regulation of cardioblast differentiation
Homo sapiens, Harmonizome dataset GO Biological Process Annotations 2025

Any process that stops, prevents, or reduces the frequency, rate or extent of cardioblast differentiation, the process in which a relatively unspecialized mesodermal cell acquires the specialized structural and/or functional features of a cardioblast. A cardioblast is a cardiac precursor cell. It is a cell that has been committed to a cardiac fate, but will undergo more cell division rather than terminally differentiating. (Gene Ontology, GO_0051892)

Link: http://amigo.geneontology.org/amigo/term/GO:0051892
Set type: biological process
Association: gene-biological process associations from curated gene annotations
Measurement: association by literature curation

Genes (1):
PRICKLE1
